Transcription factor: Notch3 (notch 3)
Species: Mus musculus
Database: TFLink, small- and large-scale evidence

Targets (4):
- Ptcra (pre T cell antigen receptor alpha)
- Hes5 (hes family bHLH transcription factor 5)
- Foxp3 (forkhead box P3)
- Nrarp (Notch-regulated ankyrin repeat protein)
